Organism: Homo sapiens
Source: Enrichr library DSigDB
Set type: genes related to a drug: targets, kinase assay hits, perturbation signatures and literature links
Resource: http://tanlab.ucdenver.edu/DSigDB/DSigDBv1.0/

Genes (183):
COG3, PSMB9, HBB, SETD2, IL2, SMC3, NSG1, CTRL, PLAU, HMOX1, KDR, F12, OPTN, RUNX2, TIMM8A, CD8A, CSF3, HSPB1, NFKB1, HEBP1, HDAC2, CBX8, INS, CD44, EGF,
ACSM3, PSMB5, VEGFA, IL6, CEBPZ, VDR, BAK1, PSMA2, KIT, PSMB1, LDHA, CYGB, AR, HRAS, TNFSF11, BAX, PSMB10, EIF4EBP1, CYP2C8, MTOR, BCL6, CASP8, CD19, DKK1, SH3PXD2A,
SDC1, STAT1, HSPA5, PGP, TACR2, HK1, CDK4, NUP62, CASP9, CBLL2, CD79A, TSC1, PGAP1, PARP2, NFKB2, TNFSF10, MPP2, NCAM1, TDP1, F2, PSMA6, CASP3, COX8C, CCNB1, CX3CR1,
JAK2, PSMB4, CYP19A1, MMP2, AKR1B1, TNFRSF10B, CIP2A, ABCA1, PSMB11, FGF4, PTEN, TRAPPC9, CAPN1, ATF3, MAP1LC3A, FN1, HSD17B1, PSMB8, CYREN, ABHD14B, MAPK3, IGFBP1, GLI2, PSMA8, CYCS,
STAT3, NFE2L2, POLD4, PPARG, CD34, NR3C1, PPP2CB, CSH1, TAOK1, PSMA5, ATG7, MCL1, PSMB7, DAND5, MAF, PLAT, PAX3, DHX40, PRDX2, BTF3P11, ACKR5, USO1, ABO, IRF6, PRDM1,
TCOF1, MYC, PSMB3, EPHB2, TNF, IL3, F9, EMB, CTSB, CDT1, ATN1, NELFCD, IGH, CEACAM1, PR@, BCL2, TUBE1, XBP1P1, PSMB2, PLCB4, TP53, DDR2, IGF1, EGFR, ATP8A2,
GMNN, CHEK1, PSMA3, ELF3, PLG, PPARD, BCL2L1, CD4, MYOM2, RNASEH2A, BTK, PSMA1, ATM, CXCL12, CTSL, PCNA, PSMA7, PSMA4, CHUK, PSMB6, IRF4, WDR77, HSPA4, ALB, AURKB,
ESR1, MMVP1, ERN1, BID, H2AX, CCND1, XIAP, BBC3

Gene set: Velcade(Bortezomib) BOSS
